Organism: Rattus norvegicus
Source: Rat Genome Database disease ontology annotations
Evidence codes: ISO sequence orthology

Genes annotated directly (2):
- Pth (parathyroid hormone): ISO from OMIM; ISO from ClinVar PMID:10932180
- Gcm2 (glial cells missing transcription factor 2): ISO from ClinVar PMID:15728199

Disease: familial isolated hypoparathyroidism 1
A familial isolated hypoparathyroidism that has material basis in heterozygous, homozygous, or compound heterozygous mutation in the parathyroid hormone PTH gene on chromosome 11p15.
Identifier: DOID:0061150
Synonyms: Familial Isolated Hypoparathyroidism 1; FIH1; PTH-RELATED DISORDERS
Parent terms: is a autosomal dominant disease; is a autosomal recessive disease; is a familial isolated hypoparathyroidism
